ZIC5 (Zic family zinc finger 5)
Homo sapiens, ChEA3 tissue library, lymphatic

Content: genes co-expressed with the factor in samples of this tissue

Co-expressed genes (300):
FOXB2, SP8, CEACAMP6, SKOR2, ZFHX3, CEACAMP8, NUTF2P3, STUM, MEGF6, VWF, RP11-43P8.2, RP11-731D1.1, CEACAMP7, RP11-554D15.2, RP11-9G10.1, RP11-477L16.2, RP11-21G15.1, RP3-525L6.2, RP11-731D1.3, RP5-1166A24.1, LAMB2, RP6-191P20.3, SNRPBP1, KCNIP1, FEZF2,
TIE1, FBXO39, AC104650.1, RP11-861L17.2, NDRG4, RPL17P17, RP11-95P9.1, MOV10L1, RP11-21M7.2, UBE2CP3, GNA14, RPL12P24, CH17-8C20.4, NOVA2, MMRN1, CEACAMP9, RAB43P1, SPHK1, DDI1, MYH10, RFPL4A, PTPRE, RP11-713H12.2, CRISP2, PARD6G,
FLT4, PPP1R1AP1, ACVRL1, TMEM132A, RP11-72K17.1, ABCA4, RP11-592H6.3, RP11-356I18.1, UNGP3, EPHB4, GNAT3, TFF3, GJC2, RP11-178C3.8, RP1-106C24.1, BACE2, PALD1, TRPC6, TXNDC5, WIPI1, RP11-108M11.3, HSD3BP5, AC005086.3, RP11-142C4.5, GNS,
RP11-341A11.3, GXYLT1P3, CTB-159G17.4, RPS29P22, BMS1P13, NDUFB4P2, RELN, TLL1, RP11-280O24.3, AFAP1L1, MSMP, F2RL1, LYVE1, BLZF2P, RPL35AP22, GRPEL2, GSG1L, RP11-45M22.4, GJD3, PLSCR4, MYLK2, TIPE3, PGM5, RP11-758I14.2, SLC5A4,
RP11-290L7.3, CTNNA1, OSTCP8, GSTM3P2, FZD9, RNF133, ALDH1A1, KIF26A, COLEC12, PROX1, RP11-345I18.1, RP11-560O20.1, PKHD1L1, HERC2P3, LAMA4, FAM174B, AL137164.1, CTNNB1, CTD-2372A4.1, KLHL3, EFNA5, CLDN5, TNFRSF11A, RP11-1029M24.4, ELOBP4,
AC006499.2, THBS1, QRICH2, THEM6, ANKRD30BL, MID2, USP22, PTGFRN, RP11-386M24.5, RP11-321E8.8, EIF1AD, FLNB, KLHL4, EFEMP1, TEKT1, AC013286.1, RP11-299L17.1, TANC1, ATP9A, RP11-211A18.1, PPFIBP1, MYO1C, TFPI, RBM17P2, PHB1P2,
RP11-60E8.4, OR10V2P, SLC41A3, RP11-11A5.1, SNRPGP12, KRT18P12, LAMC1, FZD6, CHCHD2P11, PIEZO2, LRP5, KBTBD11, CYP2AC1P, CNTNAP3B, PCDHGB4, CLCN3, CD151, CTNND1, RP11-390P2.2, BX842568.4, AC008264.4, RP11-155N3.4, FABP9, TDRP, CPT1A,
KANK3, RP11-87N3.6, PDGFD, FSCN1, GALNT18, WFS1, TMEM252, RPS14P8, GNG11, C12orf71, BMP6, DOCK9, PIEZO1, RP11-235P11.1, SERAC1, TBC1D16, FLRT2, CEACAMP4, SLC9D1, RNF152, RP11-340C20.3, SLC12A4, CTDSPL, PSG10P, KLHDC8B,
PFKL, P4HA3, SEC23A, NOX4, AC006499.4, ZNF521, ATP6V1A, PPEF2, APELA, RP11-419L20.2, NXN, TAL1, TGFBRAP1, ANO2, CABLES1, RP11-439M15.1, ARHGAP29, TSPAN9, HSD3B2, KALRN, RP11-465I4.3, ARVCF, PHACTR2, CARD10, ATP5PDP3,
PDE2A, RPL39P26, TEK, CYP51A1P3, CYP26C1, USP13, C2CD4C, YY1P1, AC109631.1, RPS6KA2, PLA2G4C, ZFYVE9, SPCS1, MRC1, SH3TC2, RP1-85D24.1, PRSS48, RAF1P1, HSPG2, CTC-470E21.1, RPS20P31, HCRTR1, TBC1D8, GALNT15, CLEC4M,
USP31, RPL31P58, TMOD2, RP11-544M22.13, RPL34P21, FZD4, MYO1D, CHST7, HEY1, JUP, RP11-342L8.2, RBMXL3, EEF2, RP11-428O23.1, ABCG2, GNG12, AC091180.1, TMEM204, SNTB2, PAWR, FLNC, CPSF1P1, THSD1, AC018696.1, APP,
NRP2, ANKRD30B, RP11-293K19.1, ARRB1, OR3D1P, AC006499.1, HMGN1P33, IL7, RP11-146D12.6, RP11-327I22.3, RP11-426K3.1, PSG7, HDLBP, CELSR1, CEACAM16, GCNT2P1, YES1, ZNF772, SLC1A6, PSG11, LMBR1, ASAH2B, RGS9BP, ITGB3, SSTR5
